Transcription factor: ZNF682 (zinc finger protein 682)
Species: Homo sapiens
Database: ChEA3, Enrichr query co-occurrence library
Content: the 300 genes that most often appear with the factor in gene lists submitted for enrichment analysis

Co-occurring genes (295):
ZNF486, ZNF14, EGR1, ZNF738, ZNF430, ZNF549, ZNF93, GJD3, AURKB, ZNF43, BHLHE40, XRCC2, ZNF493, ERAP2, LRIG1, NCOA3, CREB1, N4BP2, ZNF69, HID1, MCM8, ZNF91, ZNF626, EID2B, USP49,
ZNF483, ZNF652, ZNF681, HNRNPU, ZNF85, CCBE1, XTBD1, CHRNA5, BLZF1, TXNIP, SEMA3E, PNPT1, HSD17B7P2, FOS, CHEK2, ALPP, ZNF253, ZNF394, HOOK1, MAGT1, FKBP14, BIRC3, ZNF786, SHCBP1, IL17RD,
PXDN, FZD9, ZMAT3, DDX51, ZNF107, EXO5, ORC6, PMAIP1, ZNF223, ZNF577, MCMDC2, SERPINB8, NLRP8, TMEM17, HOOK2, ZNF90, GDF15, DDR2, STRIP2, DUSP19, HYPK, PCLAF, PKN1, MBTD1, TCAF1,
DDIT4, PDE4C, CCND2, ZNF138, SLC25A51, IL18, TMEM267, FKTN, COLEC11, CXCL10, SLC2A3, DAPP1, NUBPL, ZNF273, ZNF141, CEP19, PRXL2A, ZNF431, HMGB2, INIP, DLEC1, KCNH6, ITM2C, ADM, ZNF506,
ZNF680, PPA2, MIGA1, GALNT3, AHR, DTWD2, TDP1, LCOR, CENPF, METTL21A, JUN, KIF5C, LMOD3, ZNF254, SMIM29, FMC1, MBD4, DNAJC28, ZNF737, CADPS2, SOCS2, ZNF708, PTP4A3, CATSPER2, SLC16A12,
ZNF492, OCIAD1, PLPPR3, POLR1B, ZNF100, THBS1, ZSCAN18, ZNF257, ZNF519, PCDHB16, SHROOM4, DEPDC1B, ABRAXAS1, ZNF675, CHD6, ZIK1, SSTR2, BAMBI, FGFR1, BCL11A, NELL2, MSH6, HELLS, YRDC, CRCP,
ZNF345, CDKN1A, EPRS1, ZNF674, CMKLR2, CDAN1, LILRB1, HERC5, SOX4, DLGAP5, KIF20B, ASPM, SNAPC1, ZNF528, DHX15, GABPB1, RPL7L1, IFI6, CCDC125, MCM4, ZNF669, RBM47, SGK1, IFIT1, ZNF667,
ZNF256, ZNF415, LRRC37BP1, HECA, DUSP6, ARL16, ENC1, ZNF331, COA8, PLAAT4, LRRFIP1, VSIG2, TOP2A, CYP1B1, DPYSL2, CDK1, ZNF117, PLK4, HACD4, PRIM1, MELTF, FEM1C, GLDC, CXCL8, ZNF788P,
CFAP74, DNMT3B, ATAD5, PDE9A, ABCB1, KIF11, FANCA, AHNAK, CXCR4, BUB1, QRFPR, IFI44L, ZNF83, ID3, POPDC1, PDCD4, KIT, MYB, CDCA7, ICA1, AIRE, IRF1, LITAF, METAP2, PAIP2B,
ID2, CCR6, ZNF529, MLF2, ZNF320, PHGDH, ELAVL2, AUTS2, SYTL2, BLM, SULT1A1, TMSB15A, KLF6, BASP1, CBS, IFIT3, POFUT1, PRNP, MELK, CKS2, F2R, ZNF678, ZNF649, SLC71A3P, PDPK1,
PLAAT3, MCM6, CA2, INSIG1, CDC7, CRISPLD2, SALL2, MX1, ZNF160, ZNF470, SPTLC1, TMT1A, DTL, RAD51AP1, AKR1B1, XPNPEP3, ZNF607, ARHGAP42, BMS1P1, COL5A1, TOX, SLC7A5, H1-2, SEMA6A, RNF125,
CSF2RA, OAS1, CCN2, MCM3, ANXA3, LDLR, GPM6B, TET1, LONP1, AURKA, NFIB, MYH10, XAF1, CELSR1, ZNF439, CFLAR, IL10, IFI44, NFE2L3, CDC25A
